Regulon: SOL1 binding targets (part 2 of 2)
Species: Arabidopsis thaliana
Database: Plant Cistrome DAP-seq (O'Malley et al. 2016)
Family: CPP
GEO sample: GSM1925274
Assay: DAP-seq on PCR-amplified, unmethylated leaf genomic DNA
Peaks: 13916
Target rule: peak summit from 1,000 bp upstream to 200 bp downstream of the gene start

Genes with a peak near their start, continued:
AT4G17260, AT4G17480, AT4G17790, AT4G18030, AT4G18150, AT4G18250, AT4G18320, AT4G18380, AT4G18395, AT4G18422, AT4G18425, AT4G18465, AT4G18501, AT4G18570, AT4G18596, AT4G18650, AT4G18720, AT4G18810, AT4G18815, AT4G18823, AT4G18840, AT4G18975, AT4G19050, AT4G19110, AT4G19112,
AT4G19130, AT4G19140, AT4G19190, AT4G19400, AT4G19500, AT4G19530, AT4G19610, AT4G19670, AT4G19720, AT4G19750, AT4G19940, AT4G19950, AT4G20000, AT4G20190, AT4G20300, AT4G20480, AT4G20830, AT4G20880, AT4G20930, AT4G20980, AT4G21192, AT4G21300, AT4G21323, AT4G21500, AT4G21620,
AT4G21660, AT4G21770, AT4G21780, AT4G21820, AT4G22090, AT4G22190, AT4G22214, AT4G22250, AT4G22265, AT4G22280, AT4G22290, AT4G22320, AT4G22740, AT4G22758, AT4G22785, AT4G22860, AT4G22900, AT4G22960, AT4G23000, AT4G23110, AT4G23460, AT4G23610, AT4G23670, AT4G23840, AT4G24025,
AT4G24030, AT4G24060, AT4G24170, AT4G24200, AT4G24590, AT4G24610, AT4G24630, AT4G24820, AT4G24920, AT4G24950, AT4G24973, AT4G25020, AT4G25070, AT4G25160, AT4G25386, AT4G25390, AT4G25433, AT4G25690, AT4G25692, AT4G25740, AT4G25940, AT4G26180, AT4G26460, AT4G26485, AT4G26490,
AT4G26710, AT4G26920, AT4G27020, AT4G27240, AT4G27390, AT4G27450, AT4G27660, AT4G27840, AT4G27875, AT4G27880, AT4G27885, AT4G27890, AT4G28080, AT4G28397, AT4G28405, AT4G28420, AT4G28450, AT4G28460, AT4G28480, AT4G28650, AT4G28706, AT4G29070, AT4G29310, AT4G29420, AT4G29440,
AT4G29490, AT4G29520, AT4G29560, AT4G29570, AT4G29590, AT4G29600, AT4G29640, AT4G29735, AT4G29750, AT4G29770, AT4G29780, AT4G29930, AT4G30020, AT4G30060, AT4G30097, AT4G30100, AT4G30150, AT4G30180, AT4G30230, AT4G30410, AT4G30470, AT4G30680, AT4G30770, AT4G30910, AT4G31196,
AT4G31270, AT4G31290, AT4G31408, AT4G31410, AT4G31420, AT4G31520, AT4G31530, AT4G31680, AT4G31875, AT4G31895, AT4G31980, AT4G32000, AT4G32020, AT4G32120, AT4G32240, AT4G32295, AT4G32370, AT4G32375, AT4G32530, AT4G32610, AT4G32860, AT4G33040, AT4G33110, AT4G33370, AT4G33380,
AT4G33400, AT4G33420, AT4G33620, AT4G33690, AT4G33740, AT4G33920, AT4G33945, AT4G33985, AT4G34090, AT4G34140, AT4G34330, AT4G34420, AT4G34500, AT4G34760, AT4G34780, AT4G34920, AT4G34950, AT4G34960, AT4G35150, AT4G35170, AT4G35200, AT4G35210, AT4G35370, AT4G35720, AT4G35850,
AT4G35985, AT4G35987, AT4G36000, AT4G36120, AT4G36130, AT4G36420, AT4G36510, AT4G36550, AT4G36580, AT4G36750, AT4G36820, AT4G36945, AT4G36960, AT4G37110, AT4G37190, AT4G37210, AT4G37280, AT4G37290, AT4G37445, AT4G37510, AT4G37520, AT4G37530, AT4G37850, AT4G37880, AT4G37900,
AT4G37950, AT4G38060, AT4G38070, AT4G38200, AT4G38380, AT4G38500, AT4G38640, AT4G38650, AT4G38660, AT4G39050, AT4G39360, AT4G39520, AT4G39630, AT4G39720, AT4G39760, AT4G39790, AT4G39820, AT4G39830, AT4G39860, AT4G40040, AT4G40080, AT5G01210, AT5G01225, AT5G01250, AT5G01365,
AT5G01430, AT5G01732, AT5G01849, AT5G01850, AT5G01860, AT5G01870, AT5G01910, AT5G02140, AT5G02340, AT5G02370, AT5G02420, AT5G02690, AT5G02860, AT5G02940, AT5G02950, AT5G03110, AT5G03180, AT5G03390, AT5G03580, AT5G03610, AT5G03700, AT5G03850, AT5G03920, AT5G04010, AT5G04160,
AT5G04170, AT5G04250, AT5G04267, AT5G04270, AT5G04347, AT5G04380, AT5G04386, AT5G04460, AT5G04500, AT5G04670, AT5G04920, AT5G04970, AT5G05050, AT5G05240, AT5G05300, AT5G05310, AT5G05350, AT5G05360, AT5G05365, AT5G05820, AT5G05830, AT5G06030, AT5G06180, AT5G06210, AT5G06270,
AT5G06420, AT5G06450, AT5G06480, AT5G06490, AT5G06750, AT5G06755, AT5G06830, AT5G06970, AT5G06980, AT5G07020, AT5G07030, AT5G07322, AT5G07330, AT5G07810, AT5G07820, AT5G07910, AT5G08050, AT5G08310, AT5G08320, AT5G08360, AT5G08390, AT5G09300, AT5G09345, AT5G09460, AT5G09461,
AT5G09462, AT5G09463, AT5G09540, AT5G09755, AT5G09760, AT5G09800, AT5G09850, AT5G09975, AT5G09995, AT5G10010, AT5G10020, AT5G10160, AT5G10190, AT5G10210, AT5G10235, AT5G10420, AT5G10560, AT5G10630, AT5G10695, AT5G10730, AT5G10946, AT5G10950, AT5G10980, AT5G11020, AT5G11080,
AT5G11090, AT5G11310, AT5G11412, AT5G11425, AT5G11430, AT5G11460, AT5G11470, AT5G11640, AT5G11820, AT5G11850, AT5G12150, AT5G12220, AT5G12350, AT5G12420, AT5G12920, AT5G12930, AT5G12950, AT5G13130, AT5G13140, AT5G13360, AT5G13380, AT5G13590, AT5G13600, AT5G13770, AT5G13810,
AT5G13830, AT5G14120, AT5G14130, AT5G14140, AT5G14330, AT5G14370, AT5G14500, AT5G14602, AT5G14730, AT5G14790, AT5G14980, AT5G14990, AT5G15050, AT5G15080, AT5G15120, AT5G15190, AT5G15220, AT5G15270, AT5G15420, AT5G15430, AT5G15510, AT5G15570, AT5G15610, AT5G15670, AT5G15740,
AT5G15790, AT5G15940, AT5G16030, AT5G16120, AT5G16375, AT5G16700, AT5G16860, AT5G16870, AT5G16880, AT5G16990, AT5G17000, AT5G17010, AT5G17070, AT5G17073, AT5G17090, AT5G17160, AT5G17233, AT5G17262, AT5G17270, AT5G17340, AT5G17360, AT5G17580, AT5G17590, AT5G17610, AT5G17630,
AT5G17720, AT5G17795, AT5G17910, AT5G18037, AT5G18040, AT5G18090, AT5G18140, AT5G18350, AT5G18470, AT5G18475, AT5G18600, AT5G18610, AT5G18661, AT5G18700, AT5G18710, AT5G18750, AT5G18900, AT5G18910, AT5G18920, AT5G19060, AT5G19090, AT5G19110, AT5G19120, AT5G19172, AT5G19175,
AT5G19230, AT5G19240, AT5G19315, AT5G19420, AT5G19430, AT5G19875, AT5G19880, AT5G19950, AT5G20045, AT5G20050, AT5G20200, AT5G20440, AT5G20450, AT5G20460, AT5G20550, AT5G20560, AT5G20600, AT5G20610, AT5G20740, AT5G20790, AT5G20885, AT5G20890, AT5G21070, AT5G21100, AT5G21130,
AT5G21378, AT5G21960, AT5G22040, AT5G22170, AT5G22270, AT5G22315, AT5G22355, AT5G22520, AT5G22540, AT5G22600, AT5G22608, AT5G22700, AT5G22780, AT5G22791, AT5G22850, AT5G22860, AT5G22870, AT5G22890, AT5G22960, AT5G23035, AT5G23110, AT5G23160, AT5G23212, AT5G23250, AT5G23370,
AT5G23400, AT5G23540, AT5G23665, AT5G23750, AT5G23760, AT5G23908, AT5G23910, AT5G23920, AT5G24040, AT5G24060, AT5G24130, AT5G24190, AT5G24200, AT5G24206, AT5G24210, AT5G24240, AT5G24320, AT5G24430, AT5G24510, AT5G24600, AT5G24620, AT5G25000, AT5G25010, AT5G25050, AT5G25260,
AT5G25270, AT5G25280, AT5G25290, AT5G25310, AT5G25330, AT5G25340, AT5G25420, AT5G25490, AT5G25510, AT5G25550, AT5G25790, AT5G25800, AT5G25820, AT5G25840, AT5G25920, AT5G25940, AT5G25950, AT5G26110, AT5G26160, AT5G26250, AT5G26290, AT5G26620, AT5G26640, AT5G26670, AT5G26673,
AT5G26692, AT5G26760, AT5G26805, AT5G26810, AT5G26840, AT5G26848, AT5G26850, AT5G26890, AT5G26970, AT5G26990, AT5G27140, AT5G27220, AT5G27238, AT5G27240, AT5G27290, AT5G27300, AT5G27330, AT5G27340, AT5G27430, AT5G27490, AT5G27495, AT5G27510, AT5G27750, AT5G27770, AT5G27820,
AT5G27930, AT5G28150, AT5G28220, AT5G28295, AT5G28491, AT5G28500, AT5G28615, AT5G28690, AT5G28720, AT5G28823, AT5G28910, AT5G28919, AT5G28960, AT5G30490, AT5G32460, AT5G32470, AT5G33330, AT5G33390, AT5G33806, AT5G33898, AT5G34780, AT5G34882, AT5G34908, AT5G35110, AT5G35170,
AT5G35200, AT5G35370, AT5G35375, AT5G35405, AT5G35430, AT5G35510, AT5G35530, AT5G35570, AT5G35580, AT5G35605, AT5G35610, AT5G35660, AT5G35698, AT5G35732, AT5G35735, AT5G35830, AT5G35870, AT5G35890, AT5G35910, AT5G35930, AT5G35940, AT5G35995, AT5G36000, AT5G36130, AT5G36240,
AT5G36260, AT5G36280, AT5G36300, AT5G36980, AT5G37000, AT5G37010, AT5G37050, AT5G37150, AT5G37160, AT5G37170, AT5G37380, AT5G37440, AT5G37474, AT5G37475, AT5G37520, AT5G37530, AT5G37560, AT5G37570, AT5G37590, AT5G37650, AT5G37740, AT5G37900, AT5G37940, AT5G37980, AT5G38010,
AT5G38030, AT5G38040, AT5G38070, AT5G38100, AT5G38170, AT5G38180, AT5G38210, AT5G38212, AT5G38240, AT5G38340, AT5G38360, AT5G38378, AT5G38460, AT5G38540, AT5G38590, AT5G38610, AT5G38840, AT5G38910, AT5G38930, AT5G38940, AT5G39090, AT5G39120, AT5G39365, AT5G39390, AT5G39460,
AT5G39490, AT5G39493, AT5G39520, AT5G39560, AT5G39570, AT5G39630, AT5G39770, AT5G39980, AT5G39990, AT5G40030, AT5G40050, AT5G40060, AT5G40340, AT5G40450, AT5G40545, AT5G40600, AT5G40640, AT5G40645, AT5G40700, AT5G40710, AT5G40750, AT5G40790, AT5G40855, AT5G40860, AT5G40960,
AT5G40970, AT5G40981, AT5G41110, AT5G41120, AT5G41130, AT5G41300, AT5G41390, AT5G41400, AT5G41630, AT5G41650, AT5G41720, AT5G41760, AT5G41890, AT5G41900, AT5G41970, AT5G42000, AT5G42146, AT5G42150, AT5G42223, AT5G42235, AT5G42290, AT5G42310, AT5G42320, AT5G42330, AT5G42370,
AT5G42405, AT5G42450, AT5G42460, AT5G42530, AT5G42567, AT5G42591, AT5G42620, AT5G42640, AT5G42700, AT5G42720, AT5G42740, AT5G42830, AT5G42850, AT5G42880, AT5G42955, AT5G42957, AT5G42960, AT5G43000, AT5G43040, AT5G43150, AT5G43200, AT5G43210, AT5G43230, AT5G43410, AT5G43420,
AT5G43490, AT5G43520, AT5G43670, AT5G43680, AT5G43695, AT5G43790, AT5G43830, AT5G43920, AT5G43930, AT5G44000, AT5G44065, AT5G44170, AT5G44250, AT5G44260, AT5G44283, AT5G44286, AT5G44290, AT5G44350, AT5G44360, AT5G44400, AT5G44440, AT5G44450, AT5G44520, AT5G44530, AT5G44550,
AT5G44565, AT5G44590, AT5G44600, AT5G44705, AT5G44710, AT5G44720, AT5G44730, AT5G44770, AT5G44860, AT5G44973, AT5G45240, AT5G45280, AT5G45440, AT5G45450, AT5G45510, AT5G45540, AT5G45640, AT5G45715, AT5G45740, AT5G45745, AT5G45790, AT5G45850, AT5G45960, AT5G46020, AT5G46025,
AT5G46060, AT5G46070, AT5G46090, AT5G46200, AT5G46230, AT5G46320, AT5G46325, AT5G46460, AT5G46490, AT5G46610, AT5G46650, AT5G46770, AT5G46820, AT5G46840, AT5G46850, AT5G46871, AT5G46910, AT5G46950, AT5G46960, AT5G46990, AT5G47160, AT5G47229, AT5G47250, AT5G47260, AT5G47290,
AT5G47300, AT5G47510, AT5G47600, AT5G47620, AT5G47700, AT5G47710, AT5G47730, AT5G47900, AT5G47920, AT5G47928, AT5G47980, AT5G48020, AT5G48050, AT5G48060, AT5G48110, AT5G48240, AT5G48310, AT5G48460, AT5G48510, AT5G48515, AT5G48560, AT5G48570, AT5G48590, AT5G48655, AT5G48700,
AT5G48750, AT5G48790, AT5G48835, AT5G49000, AT5G49120, AT5G49140, AT5G49152, AT5G49400, AT5G49448, AT5G49580, AT5G49640, AT5G49690, AT5G49700, AT5G49780, AT5G49870, AT5G49900, AT5G49960, AT5G50350, AT5G50370, AT5G50420, AT5G50423, AT5G50740, AT5G50760, AT5G50840, AT5G50915,
AT5G51105, AT5G51140, AT5G51170, AT5G51190, AT5G51195, AT5G51260, AT5G51300, AT5G51310, AT5G51400, AT5G51410, AT5G51560, AT5G51630, AT5G51740, AT5G51812, AT5G51845, AT5G52050, AT5G52070, AT5G52130, AT5G52140, AT5G52270, AT5G52280, AT5G52380, AT5G52390, AT5G52500, AT5G52540,
AT5G52545, AT5G52720, AT5G52760, AT5G53020, AT5G53100, AT5G53144, AT5G53220, AT5G53420, AT5G53486, AT5G53610, AT5G53670, AT5G53790, AT5G53800, AT5G53900, AT5G54050, AT5G54100, AT5G54340, AT5G54410, AT5G54420, AT5G54569, AT5G54720, AT5G54850, AT5G54855, AT5G55040, AT5G55100,
AT5G55290, AT5G55440, AT5G55530, AT5G55550, AT5G55560, AT5G55650, AT5G55855, AT5G55856, AT5G55960, AT5G55970, AT5G56160, AT5G56240, AT5G56260, AT5G56365, AT5G56368, AT5G56452, AT5G56460, AT5G56530, AT5G56590, AT5G56880, AT5G56975, AT5G57080, AT5G57100, AT5G57120, AT5G57410,
AT5G57500, AT5G57510, AT5G57567, AT5G57770, AT5G57785, AT5G57860, AT5G58020, AT5G58090, AT5G58150, AT5G58160, AT5G58210, AT5G58370, AT5G58390, AT5G58400, AT5G58410, AT5G58495, AT5G58595, AT5G58720, AT5G58830, AT5G58900, AT5G58930, AT5G59000, AT5G59140, AT5G59190, AT5G59210,
AT5G59230, AT5G59360, AT5G59540, AT5G59770, AT5G59790, AT5G59830, AT5G59950, AT5G59990, AT5G60142, AT5G60150, AT5G60160, AT5G60170, AT5G60240, AT5G60250, AT5G60330, AT5G60380, AT5G60460, AT5G60615, AT5G60720, AT5G60730, AT5G60800, AT5G60805, AT5G60930, AT5G60940, AT5G60966,
AT5G61090, AT5G61100, AT5G61140, AT5G61170, AT5G61180, AT5G61330, AT5G61445, AT5G61510, AT5G61520, AT5G61530, AT5G61590, AT5G61605, AT5G61610, AT5G61660, AT5G61830, AT5G61865, AT5G62110, AT5G62240, AT5G62340, AT5G62400, AT5G62510, AT5G62550, AT5G62610, AT5G62620, AT5G62710,
AT5G62750, AT5G62800, AT5G62900, AT5G63087, AT5G63135, AT5G63170, AT5G63250, AT5G63260, AT5G63350, AT5G63620, AT5G63700, AT5G63740, AT5G63940, AT5G64110, AT5G64130, AT5G64341, AT5G64342, AT5G64343, AT5G64430, AT5G64460, AT5G64640, AT5G64850, AT5G64980, AT5G65040, AT5G65207,
AT5G65220, AT5G65550, AT5G65600, AT5G65840, AT5G65850, AT5G66005, AT5G66010, AT5G66080, AT5G66270, AT5G66370, AT5G66420, AT5G66440, AT5G66530, AT5G66535, AT5G66540, AT5G66658, AT5G66670, AT5G66800, AT5G66815, AT5G66890, AT5G66900, AT5G66950, AT5G67000, AT5G67050, AT5G67245,
AT5G67350, AT5G67490, ATA27, ATAUX2-11, ATB' ALPHA, ATBETAFRUCT4, ATBRXL2, ATCHX13, ATCTH, ATG10, ATG8B, ATG8E, ATGA2OX3, ATH9, AtHB23, ATHM2, ATK1, ATK2, ATK4, ATLP-1, ATM, ATM1, ATMPK13, ATN, ATN1,
ATNTT2, ATPI4K ALPHA, ATPK7, ATPMEPCRB, ATPMEPCRC, ATPXG2, ATS1, ATS2, ATSERAT3;1, ATSLY1, ATSPO11-1, ATSTE24, ATSYTF, ATTPS6, ATX1, ATX2, ATXR2, AUD1, AUF1, AUG1, AUG2, AUG3, AUG4, AUG7, B120,
BAM1, BAM2, BAM4, BAP1, BARD1, BARS1, BAS1, BASL, BAT1, BBM, BBX15, BBX21, BBX8, BEE3, BEH2, BEL10, BGAL3, BGAL7, BGL2, BGLU1, BGLU21, BGLU28, BGLU4, BGLU44, BGLU46,
bHLH34, BHLH92, BIA1, BIO1, BIO2, BLH6, BLH7, BOP1, BPC3, BPM6, BR6OX1, BR6OX2, BRC1, BRG1, BRG3, BRIZ1, BRK1, BRL2, BRM, BSL1, BST1, BT1, BTI2, BUB3.1, BUB3.2,
BUBR1, BUG22, bZIP1, BZIP17, bZIP19, bZIP2, bZIP23, bZIP42, bZIP43, bZIP7, BZIP9, BZO2H3, C/VIF1, C/VIF2, CAB3, CAF1a, CAM3, CAM8, CAM9, CAMBP25, CAND1, Cand2, CASP, CASP1, CASP5,
CAT6, CBL2, CBP20, CBP60G, CCOAMT, CCR3, CCT1, CDC45, CDEF1, CDG1, CDKB1;1, CDKB2;1, CDKB2;2, CDKC;1, CDKD1;3, CDL1, CDPK1, CDR1, CDT1A, CEF, CEG, CEL3, CEL5, CEP1, CER4,
CEST, CH1, CHIA, CHLM, CHR11, CHR23, CHUP1, CHX15, CHX3, CID12, CID6, CID8, CIP8, CIPK12, CIPK13, CIPK18, CIPK2, CIPK22, CIPK5, CIPK8, CIPK9, CKB2, CKX7, CLASP, CLC-F,
CLE11, CLE12, CLE13, CLE18, CLE20, CLE27, CLH2, CLL2, CLO4, CLPC1, CLPP3, CLPP6, CLS, CLT3, CML11, CML43, CNGC1, CNGC15, CNGC19, CNGC6, COBL1, COBL10, COBL7, COL5, COQ3,
COR47, COS1, CP31B, CPD, CPFTSY, cpHsc70-2, CPI1, CPK13, CPK21, CPK22, CPK23, CPK25, CPK27, CPK5, CPK6, CPL1, CPL3, CPN60A, Cpn60beta2, Cpn60beta4, CPR1, CPSF100, CPSRP54, cPT1, cPT8,
cPT9, CRCK2, CRF7, CRF8, CRF9, CRK, CRK1, CRK11, CRK21, CRK25, CRK31, CRK36, CRK37, CRK38, CRK42, CRL, CRP4, CRS1, CRT1b, CRY3, CSLC5, CSLD2, CSLD5, CSLD6, CSLG1,
CSLG3, CSN5B, CSN6B, CSTF77, CSY2, CTEXP, CTF2B, CUE1, CXE5, CXIP2, CYC1BAT, CYC3B, CYCA1;1, CYCA2;3, CYCB1;4, CYCD4;1, CYCP1;1, cycp3;1, CYCP4;1, CYCP4;2, CYCT1;3, CYP5, CYP702A1, CYP702A2, CYP702A3,
CYP705A18, CYP705A27, CYP706A5, CYP706A7, CYP707A1, CYP708A1, CYP708A2, CYP708A3, CYP709B1, CYP710A2, CYP710A4, CYP714A1, CYP718, CYP71A13, CYP71A15, CYP71A19, CYP71A22, CYP71B11, CYP71B12, CYP71B13, CYP71B16, CYP71B17, CYP71B2, CYP71B20, CYP71B25,
CYP71B6, CYP72A14, CYP735A2, CYP76C1, CYP76C6, CYP76G1, CYP77A9, CYP77B1, CYP78A5, CYP78A9, CYP79B3, CYP81D2, CYP81D4, CYP81G1, CYP82C2, CYP82C3, CYP83A1, CYP86A1, CYP86A4, CYP86A8, CYP86C3, CYP89A5, CYP90D1, CYP91A2, CYP94B3,
CYP94C1, CYP94D2, CYP96A4, CYP96A5, CYP96A8, CYP97B3, CYS2, CYT1, CZF1, D-CDES, D27, D6PK, DABB1, DAR4, DAW1, DAYSLEEPER, DAZ2, DCL4, DD46, DEAR3, DEG1, DEG11, DEG13, DEG14, DEG7,
DEK1, DER1, DER2.1, DFD, DFL1, DFO, DGK5, DHNAT2, DIN9, DIS2, DIT2.1, DiT2.2, DJ1A, DL1, DL1D, DL1E, DMC1, DML2, dNK, DOF4.7, DOF6, DPBF2, DR4, DRB2, DREB1A,
DREB2A, DRP4A, DRP4C, DRP5A, DSEL, DUO1, DUO3, DUR3, DWA1, DXR, E13L3, EARLI1, EB1a, EBS, EC1.5, ECA2, ECA3, ECH2, ECIP1, ECT1, ECT10, ECT2, ECT6, EDA1, EDA32,
EDA5, EDA9, EDS16, EHD2, EID1, EIF2, EIF3A, EIF3B-2, EIF3G1, EIF4B1, EIF4B2, EIF4E, EIF4G, EIN2, ELF4-L2, ELF5A-1, ELF8, ELM1, ELP6, EMB1075, emb1129, emb1138, EMB1290, emb1345, emb1417,
EMB1586, emb2394, EMB2656, EMB2729, EMB2745, EMB2761, EMB2765, EMB2768, EMB2795, EMB2816, EMB3105, EMB3111, EMB3114, EMB3131, EMB3142, EME1B, EML2, ENGase85B, ENODL1, ENODL12, ENODL17, ENODL4, ENODL6, ERD10, ERD2,
ERD2B, ERD4, ERDL6, ERF10, ERF104, ERF110, ERF3, ERH3, ESE2, ESL1, ESR1, ETFBETA, ETL1, ETT, EXL2, EXLA1, EXO, EXO70A1, EXO70D1, EXO70D3, EXO70E1, EXO70E2, EXPA1, EXPA11, EXPA15,
EXPA18, EXPA23, EXPA4, EXPA7, EXPB1, EXT10, EXT6, F2KP, FAAH, FAB1B, FACT, FADA, FAMT, FANCM, FBA6, FBH1, FBH2, FBH3, FBL17, FBR12, FBS4, FBW2, FD, FDM1, FDM3,
FEI2, Fes1B, FEZ, FHY3, FIM5, FIP1, FIP37, FKBP13, FKGP, FLA16, FLA21, FLA7, FLN2, FLP, FLP1, FLS5, FMA, FMO GS-OX2, FRA1, FRA8, FRO4, FRS11, FRS2, FRS6, FRU,
FTA, FTSH1, FTSZ1-1, FU, FUS9, FUT11, FUT8, FUT9, FVE, FYPP1, FZL, G18F, G2484-1, G3Pp1, G4, GA1, GA20OX1, GA20OX3, GA20OX5, GA2OX6, GAD3, GAE2, GAE4, GAI, GALK,
GALS1, GAMMA CAL1, GAMMA-ADAPTIN 1, GAMMA-TIP, GAMMA-VPE, GAMT2, GAPC1, GAS41, GATA1, GATA27, GATA29, GATA7, GATL7, GAUT13, GBSS1, GC6, GCN2, GDI2, GDPD5, GEA6, GEK1, GEM, GER1, GEX2, GF14 PHI,
GGT1, GH3.17, GH3.4, GH9B17, GH9B5, GH9B9, GH9C2, GH9C3, GI, GID1B, GIP1, GL2, GLC, GLDP2, GLIP1, GLIP3, GLK2, GLN1;4, GLOX1, GLP10, GLP4, GLP7, GLP9, GLR1.3, GLR2.2,
GLR2.5, GLR3.4, GLUR2, GLX2-4, GLX2-5, GLYI8, GLYR1, GMD1, GNA1, GolS4, GONST1, GPAT9, GPCR, GPT2, GPX8, GRF10, GRF11, GRF13, GRF2, GRF3, GRP14, GRP18, GRP2B, GRP7, GRP9,
GRXS17, GS2, GSA1, GSH1, GSL8, GSR 1, GSTF5, GSTF9, GSTL1, GSTL2, GSTU15, GSTU20, GSTU23, GSTU26, GT-1, GTB1, GTE6, GTR2, GulLO1, GulLO7, GUN4, GUN5, GUS2, GUS3, H2AXA,
HA1, HAC2, HAF01, HAG2, HAK5, HAM1, HAP13, HAP8, Haspin, HB-2, HB-3, HB21, HB5, HCAR, HCF101, HCF164, HCF243, HCF244, HCS1, HDA9, HDG3, HDG9, HEC1, hemb2, HEMD,
HHP3, HIK, HINT4, HIPP25, HIRA, HIS1-3, HISN6B, HLL, HMA4, HMA5, HMG2, HOG1, HON4, HON5, Hop1, Hop3, HOS10, HPT1, HR4, HRS1, HSBP, HSD2, HSFA1D, HSFA2, HSFA6A,
HSFA6B, HSFA8, HSP81-3, Hsp81.4, HTA10, HTA11, HTA13, HTA8, HTB2, HTB9, HVA22D, HVA22E, HVT1, HY2, HYH, IAA16, IAA29, IAA31, IAA33, IAA9, IAMT1, IBH1, IBR10, ICK1, ICK6,
ICL, ICME-LIKE2, ICR1, IDA, IDD2, IDL2, IDN2, IGMT2, IGMT4, IKU1, IKU2, ILL5, ILL6, IM, IMD1, IMPA-4, IMPA-7, IND, INV-E, INVH, IP5PI, IPT8, IPT9, IQD16, iqd17,
IQD23, IQD24, IQD26, IQD28, IQD29, IQD6, IQD7, iqd8, iqd9, IREG1, IREG2, IREG3, IRT1, IRT2, IRX12, ISPF, IWS1, IWS2, J11, J8, JAL22, JAL31, JAX1, JAZ10, JAZ12,
JAZ3, KAC1, KAC2, KAS III, KASI, KAT5, KCR2, KCS11, KCS17, KCS18, KDR, KEA3, KEA4, KEA5, KINESIN-13A, KIS, KNAT4, KP1, KRP2, KT2, KT2/3, KT5, KU70, KUOX1, KUP6,
LAC2, LACS3, LACS6, LACS8, LAF1, LAG1, LAP1, LARP1a, LAZ5, LBD10, LBD27, LBD32, LBD35, LBD39, LBD41, LBD42, LBD5, LCB2, LCBK1, LCR1, LCR10, LCR12, LCR17, LCR19, LCR21,
LCR23, LCR24, LCR29, LCR31, LCR34, LCR37, LCR38, LCR40, LCR42, LCR43, LCR44, LCR47, LCR48, LCR51, LCR52, LCR56, LCR57, LCR59, LCR60, LCR63, LCR66, LCR7, LCR73, LCR8, LCR81,
LCR83, LDOX, LEC1, LEC2, LecRK-I.9, LEJ1, LEJ2, LFR, LHCA4, LHCB2.2, LHCB3, LIG1, LINC3, LNG1, LOB, LOG1, LOG2, LOG6, LOG9, LOH2, LOS2, LPD1, LPP3, LpxD1, LpxD2,
LRE, LRL3, LRR XI-23, LSD1, LSH2, LSM3B, LSM8, LSMT-L, LSP1, LSU1, LSU2, LTI65, LTP6, LTPG1, LTPG2, LUL3, LUP1, LURE1.1, LYM1, LYM2, LysoPL2, M17, MAA3, MAC3B, MAC5C,
MAF1, MAF3, MAF4, MAG2, MAK10, MAMI, MAN1, MAP65-1, MAP65-4, MAP65-9, MAP70-1, MAPKKK15, MAPKKK5, MBD13, MBD3, MBF1B, MC6, MCCA, MCM9, MCT1, MDAR1, MDAR4, MDAR6, MDH, MDHAR,
MDO1, MEA, MED31, MED9, MEE11, MEE16, MEE31, MEE44, MEE47, MEE55, MEE56, MEE62, MEE9, MEF19, MEKK1, MES9, MGD2, MGDC, MGH3, MGT4, MGT7, MIF3, MIOX1, MIR157c, MIR160c,
MIR162a, MIR165a, MIR167c, MIR169a, MIR169k, MIR169l, MIR171b, MIR172c, MIR319b, MIR393a, MIR395c, MIR406, MIR407, MIR418, MIR447b, MIR775, MIR830, MIR832, MIR833a, MIR846, MIR857, MIR866, MIR868, MIRO1, MKK10,
MKK3, MKK9, MKP1, MLO14, MLP34, MMD1, MMP, MOB1-like, MOM, MOR1, MORF4, MOS1, MOS11, MOS2, MOS6, MOT1, MPB2C, MPK10, MPK11, MPK14, MPK16, MPK18, MPK5, MRB1, MRLK,
MRN1, MRU1, MSBP1, MSD1, MSL10, MSL9, MT3, mtACP3, MTHFR2, MTK, mtLPD1, MTO1, MUB6, MUR3, MYA1, MYB1, MYB105, MYB108, MYB112, MYB118, MYB12, MYB13, MYB29, MYB39, MYB50,
MYB51, MYB59, MYB6, MYB65, MYB70, MYB77, MYB78, MYB80, MYB83, MYB94, MYB96, NAC010, NAC011, NAC015, NAC019, NAC062, NAC071, NAC090, NAC095, NAC13, NAD-ME1, NADP-ME3, NAKR2, NAKR3, NAM,
NAMT1, NANA, NAP57, NAS4, NATA1, NDA1, NDB3, NDP1, NEDD1, NEET, NEK3, NEK5, NEK6, NET1A, NET1C, NET3C, NF-YA7, NF-YB11, NF-YB12, NF-YC4, NF-YC5, NF-YC7, NF-YC8, NFS1, NFU2,
NGA1, NHD2, NHL2, NHX5, NIC3, NIG, NIMIN1, NIP1, NIP2, NIP4;2, NIR1, NIT1, NIT2, NLM1, NMNAT, NMT1, NodGS, NOF1, NOGC1, nPAP, NPC3, NPG1, NPSN11, NRAMP3, NRAMP4,
NRAMP5, NRPD2A, NRPE3B, NRPE7, NRT1.5, NRT1.6, NRT2.2, NRT2.5, NRT2.7, NSP4, NTMC2T5.1, NTMC2T5.2, NTMC2T6.2, NTRA, NTT1, NUB, NUB1, NUDT11, NUDT18, NUDT8, NUDX15, NUP155, NYC1, OBE2, OBP4,
OCT4, OFP13, OFP15, OFP17, OFP18, OFP6, OFP7, OFP8, OGG1, OLEO2, OPS, OPT8, ORA59, ORP1C, ORP1D, ORP2A, ORTHL, OS9, OSB3, OST1, OTLD1, OTP51, OTS2, P1R3, P58IPK,
P5CS2, PA2, PAA2, PAB1, PAD3, PAF1, PAH2, PAI2, PAKRP1, PANK1, PAO2, PAP10, PAP12, PAP15, PAP18, PAP20, PAP21, PAP3, PAP85, PAR2, PARVUS, PAT1, PBE1, PBL1, PBP1,
PBRP, PBS3, PCB2, PCL1, PCME, PCR2, PDAT, PDCB1, PDE135, PDE318, PDE337, PDE345, PDF1A, PDF2, PDH-E1 BETA, PDIL5-1, PDK, PDX2, pEARLI4, PEN1, PERK4, PERK6, PES1, PES2, PFD5,
PFK6, PFN2, PG1, PG2, PGM2, PGM3, PGN, PGR5-LIKE A, PGSIP1, PGSIP4, PGSIP7, PHB6, PHF1, Phox1, Phox4, PHR2, PHS1, PHT2;1, PHT4;3, PHV, PI-4KBETA1, PI-4KBETA2, PI4K GAMMA 7, PIA1, PID2,
PIF4, PIF7, PIL5, PIP1;4, PIP1C, PIP2A, PIP2E, PIP3, PIP5K9, PIRL9, PIS1, PIT1, PK1B, PKL, PKP-ALPHA, PKR2, PLA2-BETA, PLA2A, PLAT3, PLC8, PLC9, PLDALPHA3, PLDEPSILON, PLDGAMMA1, PLE,
PLL4, PLP5, PLP8, Plsp2A, PLT2, PMAT1, PME31, PMR5, PMSR2, PMT1, PMT6, PNG1, PnsB3, PnsL4, POB1, POK1, POK2, POLD4, POR C, PP2-A1, PP2-A10, PP2-B13, PP2-B14, PP2-B4, PP2-B7,
PP2A, PP2A-4, PP2AA3, PP2C5, PP2CA, PPH, PPOX, PPR2, PR1, PRA1.F1, PRA1.F4, PRA1.G2, PRA1.H, PRA7, PRB1, PRD3, PREP2, PRF1, PRF4, PRF5, PRMT1A, PRMT4A, PRMT7, PRN, PROPEP3,
PRP2, PRP40A, PRP40C, PRSL1, PRT1, PS1, PS2, PSAE-1, PSAH-1, PSAL, PSAT1, PSBQA, PSBW, PSD2, PSK6, PSRP6, PSS1, PSY, PTAC13, PTAC16, PTAC5, PTB1, PTEN1, PTI1-4, PUB45,
PUB54, PUB8, PUCHI, PUM15, PUM7, PUM8, PUP12, PUP14, PUP4, PUR7, PUX5, PWD, PYD2, PYE, PYK10, QKY, QRT1, QUA1, QUA3, QWRF4, RAB1C, RAB28, RAB7B, RABA1c, RABA1i,
RABA2D, RABA3, RABA4C, RABA4D, RABA5b, RACK1C_AT, RAD23D, RAD4, RAD51B, RAD9, RALF1, RALFL13, RALFL15, RALFL16, RALFL2, RALFL20, RALFL22, RALFL34, RAN-1, RAN2, RAN3, RAN4, RANBP1, RANGAP1, RAP,
RAP2.1, RAP2.10, RAP2.4, RAP2.9, RAPTOR1, RARE1, RAS1, RAT5, RAV2, RBCS2B, RBK2, RBL1, RBL4, RBL7, RBOH F, RBP-DR1, RBP31, RCAR1, RCAR3, RCY1, RD21A, RD22, RECQ4A, RECQ4B, REF6,
REM1, RER1B, REV3, RFR1, RGE1, RGL1, RGP1, RGP2, RGXT2, RH36, RH39, RHA1A, RHA1B, RHA3B, RHB1A, RHL41, RHS17, RHS6, RIC1, RING, RING1A, RKD3, RKF1, RLK, RLK1,
RLK902, RLP1, RLP16, RLP23, RLP41, RLP42, RLP45, RLP48, RLP53, RLP6, RLP7, RNS3, ROC1, ROC4, ROP10, ROP2, ROP9, ROPGEF13, ROPGEF2, ROPGEF3, ROPGEF5, ROPGEF7, ROT4, RP1, RPA70D,
RPAC43, RPL12-B, RPL15, RPL18AA, RPN1A, RPN1B, RPS13A, RPSAb, RPT2a, RR12, RR17, RR19, RR2, RR3, RR5, RRC1, RSH1, RSH2, RSH3, RSZ22a, RTFL14, RTFL16, RTFL2, RTL1, RTM1,
RTNLB13, RTNLB3, RUB1, RUB3, RUG3, RUL1, RUP2, RVE1, RWA1, RWA3, SAC3C, SAC51, SAC8, SAG21, SAL2, SAP10, SAP18, SAP5, SAP7, SAPX, SAR1, SAR1B, SARK, SBP2, SBPASE,
SBT1.3, SBT4.12, SBT5.4, SCAMP3, SCAMP4, SCL30A, SCO2, SCO3, SCPL15, scpl20, scpl21, scpl31, scpl39, scpl40, SCPL43, scpl46, SCPL9, SCRL14, SCRL22, SCRL4, SCRL6, SDF2, SDG21, SDG25, SDG37,
SDH2-2, SDH4, SDN1, SDP1-LIKE, SDS, SEC3B, SEC6, SECE1, SEH, SELT, SEN1, SEP2, SERAT2;1, SERPIN1, SESA2, SFP1, SFR2, SFR6, SGF29a, SGF29b, SGP2, SHA1, SHB1, SHH1, SHM6,
SHOC1, SHP2, SHV2, SIB1, SIGE, SINAT2, SIP1;2, SK1, SK13, SK20, SK32, SK41, SK8, SKD1, SKIP2, SKP1, SKP2A, sks13, sks17, sks5, SKS6, sks7, SLAH4, SLT1, SMC2,
SMC3, SMC5, SMO2-1, SMP1, SMP2, SMU1, SNF4, SNL4, SNOR30, SON1, SOS1, SOS2, SP1L5, SPA4, SPC98, SPDS3, SPH1, SPL4, SPL5, SPL9, SPO11-2, SPP1, SPPL1, SPR1, SPS1,
SPT42, SQN, SR1, SR45, SRF6, SRFR1, SRO3, SRO4, SRO5, SRS8, SSN2, SSP4, SSP4b, ST2B, STE1, STN7, STN8, STP4, STY2, STY8, SUB1, SUC2, SUC5, SUC8, SULTR4;1,
SUMO3, SUMO5, SUN2, SUS1, SUS4, SUS5, SUV2, SUVH2, SUVH3, SUVH7, SUVR5, SWEET1, SWEET11, SWEET3, SWEET7, SWEETIE, SWI2, SWI3C, SYN2, SYN3, SYP111, SYP121, SYP31, SYP32, SYP41,
SYP71, TAA1, TAF5, TAG1, TAP38, TAP46, TAR2, TAS1B, TAS3, TBL1, TBL12, TBL13, TBL15, TBL16, TBL23, TBL32, TBL34, TBL38, TBL4, TCH4, TCP16, TCP5, TERT, TET14, TET17,
TET3, TET5, TFIIIA, TFL2, THI2.2, THIC, THO1, TIC, Tic20-IV, TIFY8, TIM23-2, TIP2;2, TK1a, TLP10, TLP18.3, TLP8, TMN6, TMO6, TOC120, TOC159, TOC33, TOC64-V, TOE2, TOP1BETA, TOPII,
TOPP3, TOR, TOR1, TPD1, TPPD, TPPH, TPR7, TPR9, TPS02, TPS10, TPS12, TPS2, TPS21, TPS3, TPS4, TPS5, TPX1, TPX2, TRB1, TRE1, TRFL4, TRI, TRM10, TRM11, TRM19,
TRM23, TRM30, TRM33, TRM7, TRN2, TRX2, TRZ4, TS1, TSB1, TSB2, TSBtype2, TSC10B, TSF, TT16, TTA1, TTN5, TTN7, TUA1, TUA2, TUB1, TUB2, TUB3, TUB9, TUBG1, Tudor2,
TXND9, U2B'', U3B, U4.2, UBA 2, UBA1A, UBC11, UBC25, UBC28, UBC3, UBC31, UBC6, UBP18, UBP1B, UBP23, UBP4, UBQ14, UCC3, UCN, UDG4, UEV1D-4, UGT71B5, UGT71B6, UGT71D1, UGT72E3,
UGT73B1, UGT75B2, UGT76B1, UGT78D2, UGT84B1, UGT85A3, ULP1D, ULT2, UMAMIT13, UMAMIT2, UMAMIT27, UMAMIT28, UMAMIT29, UMAMIT31, UMAMIT32, UMAMIT41, UND, UNE12, UNE15, UPI, UPS5, UTR6, UVH1, UVH3, UVR8,
VAMP721, VAMP724, VAMP726, VCL1, VEL1, VEL2, VFB3, VGDH1, VGDH2, VHA-A1, VIM1, VIM4, VIM5, VIN3, VIP1, VPS11, VPS2.2, VPS24.2, VPS26A, VPS28-2, VPS34, VPS35C, VPS46.2, VTC2, WDL1,
WES1, WIH1, WIP3, WIP5, WIT2, WNK1, WOL, WOX5, WOX7, WOX8, WPP1, WPP2, WPP3, WR3, WRI1, WRKY10, WRKY11, WRKY2, WRKY28, WRKY29, WRKY3, WRKY31, WRKY41, WRKY45, WRKY46,
WRKY55, WRKY60, WRKY61, WRKY70, WRKY8, WRKY9, WRNEXO, XBAT35, XCT, XGD1, XI-I, XIP1, XLG3, XRI1, XRN2, XRN3, XSP1, XT2, XTH10, XTH16, XTH17, XTH20, XTH24, XTH28, XTH29,
XTH30, XTH33, XTH4, XW6, XXT4, XYP2, YAK1, YSL4, YSL7, YUC5, ZAP1, ZAT, ZCF125, ZDS, ZF14, ZFN1, ZFP6, ZFP7, ZFP8, ZIGA4, ZIP2, ZIP5, ZPR2, ZW18
